Gene set: Abdominal Pain
Species: Homo sapiens
Database: Harmonizome dataset DisGeNET Gene-Phenotype Associations
Description: An unpleasant sensation characterized by physical discomfort (such as pricking, throbbing, or aching) and perceived to originate in the abdomen. (Human Phenotype Ontology, HP_0002027)
Link: https://www.disgenet.org/browser/0/1/0/C0000737
Set type: phenotype
Association: gene-phenotype associations curated from genetic association studies
Measurement: genetic association by data aggregation from genome-wide association and other genetic association studies

Genes (290):
ABCA1, ABCB1, ABCC2, ABCG5, ABCG8, ACAD8, ACR, ACTG2, ADA2, ADAR, ADGRV1, ALAD, ALDOB, ANK1, APC, ASPG, ASRGL1, ATP12A, ATP1A3, ATP4A, ATXN2, BAZ1B, BCL10, BCOR, BDNF,
BIRC3, BMP2, BMPR1A, BRCA1, BRCA2, BTBD8, C1QA, C1R, C4A, CACNA1A, CASK, CASR, CBR3, CCK, CCR1, CD46, CD55, CDH23, CDKN2A, CEL, CELA3B, CFH, CFI, CFTR, CLCNKB,
CLDN16, CLIP2, CORIN, CPA1, CPOX, CRP, CSF3, CTAG1A, CTAG1B, CTLA4, CTNNB1, CTRC, CXCR4, DCN, DDIT3, DIS3L2, DNASE1L3, DPP4, DST, DYM, ECE1, EDN3, EDNRB, ELANE, ELN,
EPB41, EPB42, EPCAM, EPOR, ERAP1, ERBB2, ESPL1, ESR1, EWSR1, F2, F2RL1, F5, FAAH, FAN1, FAS, FASTK, FIP1L1, FLT1, FOXP1, FSHR, FUS, G6PD, GBA1, GCG, GCGR,
GDNF, GFI1, GFRA2, GHSR, GLA, GLP1R, GNA11, GPC3, GPR35, GPT, GTF2I, GTF2IRD1, GUCY2C, GYPC, HBB, HFE, HLA-B, HLA-DPA1, HLA-DPB1, HLA-DQA1, HLA-DQB1, HLA-DRB1, HMBS, HPS1, IFNA2,
IGH, IKZF1, IL10, IL12A, IL23R, IL6, IRAK1, IRF2BP2, JAK2, KIF1B, KIT, KLRC4, KRAS, LACC1, LAT2, LIMK1, LOC102724428, LPL, LRG1, LRP5, MALT1, MCM6, MECP2, MEFV, MET,
MIF, MITF, MLH1, MLH3, MLYCD, MMUT, MPL, MPO, MSH2, MSH6, MST1, MT-CO1, MT-CO2, MT-CO3, MT-ND1, MT-ND4, MT-ND5, MT-ND6, MT1E, MVK, MYC, NABP1, NGF, NKX2-5, NLRC4,
NLRP12, NLRP3, NOD2, NPM1, NR3C1, NRTN, NUMA1, OCLN, OPLAH, OPRM1, P2RY1, P2RY2, PALB2, PALLD, PGC, PIGA, PIGT, PIGY, PIK3CA, PLAT, PML, PMS1, PMS2, POLG, POMT1,
PORCN, POU6F2, PPOX, PRKAR1A, PRKCSH, PRSS1, PRSS2, PRTN3, PTEN, PTGS2, PTPN22, PTPN3, RARA, REST, RET, RFC2, RNF168, RPS20, RRM2B, S100A12, SAA1, SCARB2, SCN1B, SCN5A, SDHB,
SDHC, SDHD, SEC63, SEMA3C, SEMA3D, SEMA4A, SERPING1, SFN, SH2B3, SIK1, SLC12A3, SLC25A26, SLC40A1, SLC4A1, SLC5A2, SLC6A4, SLCO1B1, SLCO1B3, SMAD4, SOX10, SPINK1, SPP1, SPTA1, SPTB, SRP54,
SST, STAT3, STAT4, STAT5B, STK11, STOX1, TAC1, TBC1D9, TBL1XR1, TBL2, TCF4, TCIRG1, TET2, TGFBR2, TLR4, TMEM94, TNF, TNFRSF1A, TNXB, TP53, TREH, TREM1, TRIM28, TRIP12, TRIP13,
TRPA1, TRPM4, TRPV1, TSC1, TSC2, TSPO, TYMP, UBAC2, UGT1A1, UGT1A6, UGT1A7, USP8, VPS13A, WT1, ZBTB16
